Organism: Homo sapiens
Source: Enrichr library PheWeb 2019
Set type: genes mapped to variants associated with a trait
Resource: http://pheweb.sph.umich.edu/

Genes (21):
TDRD15, SLC17A8, FAM107B, CRABP1, FAM20A, TLL1, TENM3, OR9Q1, ZPLD1, ZBTB16, FAM110B, FBXL7, PAX7, RFX4, NMD3, TNFRSF10D, RP11-144F15.1, SMS, RRAGC, ATP6V1H, PPM1L

Gene list: Aphasia/speech disturbance
